# developmental and epileptic encephalopathy 81

Organism: Mus musculus
Source: Alliance of Genome Resources disease annotations
Evidence codes: IEA electronic annotation

A developmental and epileptic encephalopathy characterized by onset in the first days or months of life of severe refractory seizures, little developmental progress, cerebral atrophy, impaired myelination, thin corpus callosum, and progressive leukoencephalopathy that has material basis in homozygous or compound heterozygous mutation in the DMXL2 gene on chromosome 15q21.2.

Associated genes (1):
- Dmxl2 (Dmx-like 2): implicated via orthology, IEA based on DMXL2 (Hsa)

Identifier: DOID:0112217
Synonyms: DEE81; early infantile epileptic encephalopathy 81; EIEE81
Parent terms: is a early infantile epileptic encephalopathy; is a autosomal recessive disease; is a developmental and epileptic encephalopathy
